Disease: ECTODERMAL DYSPLASIA 11A, HYPOHIDROTIC/HAIR/TOOTH TYPE, AUTOSOMAL DOMINANT
Species: Homo sapiens
Database: DisGeNET, all sources
UMLS: C3541517
Class: Disease or Syndrome

Score 0.3 or more (1):
- EDARADD (EDAR associated via death domain)

Score 0.1 to 0.3 (2):
EDAR, EDA

Score below 0.1, mostly text-mined (15):
WNT10A, TNF, TRAF6, GJB6, CD38, EGF, GJA1, GJB2, LYZ, MAP3K7, NR2C2, HSP90B2P, GCA, SLC17A5, MIRLET7B
